ventrolateral protocerebrum
Drosophila melanogaster, Alliance of Genome Resources curated wild-type expression

A large mass of synaptic neuropil domains in the anterior brain of the adult, between the antennal lobe and the optic lobe (Ito et al., 2014). It can be divided into an anterior and posterior regions (AVLP and PVLP) (Ito et al., 2014).

Identifier: FBbt:00007058
Synonyms: anterior optic foci; ventro-lateral adult protocerebrum; ventro-lateral protocerebrum; VLP; vlpr
Parent terms: is a synaptic neuropil block; part of ventrolateral neuropils
Child terms with annotated genes: posterior ventrolateral protocerebrum (5); anterior ventrolateral protocerebrum (4)

Genes expressed here (8):
- DopEcR (Dopamine/Ecdysteroid receptor): (adult stage, in situ reporter) PMID:24130506
- VGlut (Vesicular glutamate transporter): (adult stage, immunohistochemistry) PMID:18302156; (adult stage, in situ reporter) PMID:18302156
- Ir68a (Ionotropic receptor 68a): (adult stage, in situ reporter)
- Gr32a (Gustatory receptor 32a): (adult stage, in situ reporter) PMID:18641642
- VGAT (Vesicular GABA Transporter): (adult stage, immunohistochemistry) PMID:20435823
- sca (scabrous): (adult stage, in situ reporter) PMID:21499254
- orb2 (orb2): (adult stage, in situ reporter)
- Dh31 (Diuretic hormone 31): (adult stage, in situ reporter) PMID:25455031

Further genes annotated to more specific terms (8):
cindr, Dh44-R1, Ets96B, Gfrl, natalisin, Pits, Tlk, vimar
